Organism: Homo sapiens
Source: Harmonizome dataset GeneRIF Biological Term Annotations
Set type: biological term
Association: gene-biological term associations from literature-supported statements describing functions of genes
Measurement: association by literature curation

Genes (13):
ACE EGFR EPHX1 FANCG HMOX1 IL6 MIR23A MMP9 PCNA SLC36A1 TP53 XRCC3 ZEB1

Gene set: areca
